Organism: Danio rerio
Source: Gene Ontology annotations
Aspect: biological process
Evidence codes: ISS sequence or structural similarity

Genes annotated directly: involved in, ISS (4):
- piwil2 (piwi-like RNA-mediated gene silencing 2)
- tdrd1 (tudor domain containing 1)
- tdrd5 (tudor domain containing 5)
- tdrd9 (tudor domain containing 9)

GO term: transposable element silencing by piRNA-mediated DNA methylation
A transposable element silencing mechanism mediated by Piwi-associated RNA (piRNA)-directed DNA methylation. This results in a heterochromatin assembly, a chromatin conformation that is refractory to transcription.
Identifier: GO:0141196
Synonyms: transposable element silencing by piRNA-directed DNA methylation
Parent terms: is a transposable element silencing by heterochromatin formation; is a gene silencing by piRNA-directed DNA methylation
